microRNA set: PEAK3
Species: Homo sapiens
Database: miEAA, miRTarBase mature

microRNAs (14):
hsa-miR-184, hsa-miR-455-3p, hsa-miR-3178, hsa-miR-4327, hsa-miR-1247-3p, hsa-miR-6089, hsa-miR-24-3p, hsa-miR-3137, hsa-miR-1183, hsa-miR-25-5p, hsa-miR-6499-5p, hsa-miR-7977, hsa-miR-4284, hsa-miR-6516-5p
